Organism: Danio rerio
Source: Alliance of Genome Resources disease annotations
Evidence codes: IEA electronic annotation; TAS traceable author statement

Associated genes (1):
- slc7a7 (solute carrier family 7 member 7): implicated, TAS (t30713) PMID:25959825; TAS PMID:25959825 | implicated via orthology, IEA based on SLC7A7 (Hsa), Slc7a7 (Mmu)

Disease: lysinuric protein intolerance
An amino acid metabolic disorder characterized by the body's inability to effectively break down lysine, arginine and ornithine and by renal hyperdiaminoaciduria, especially lysinuria, and by impaired formation of urea with hyperammonemia after protein ingestion. It has material basis in homozygous or compound heterozygous mutation in the amino acid transporter gene SLC7A7 on chromosome 14q11.
Identifier: DOID:0060439
Synonyms: dibasic amino aciduria II; Hyperdibasic Aminoaciduria; LPI; LPI - Lysinuric Protein Intolerance; SLC7A7-related condition
Parent terms: is a amino acid metabolic disorder
